Elevated expression in blood vessel (tissue (protein))
Homo sapiens, Human Protein Atlas

Genes (387):
- A4GALT: (group enriched, 15615.6 Intensity)
- ABCA1: (tissue enriched, 11228010.0 Intensity)
- ABI3BP: (tissue enhanced, 619841407.0 Intensity)
- ACAN: (tissue enriched, 751269559.7 Intensity)
- ACTG2 (actin gamma 2, smooth muscle): (tissue enhanced, 18248484343.3 Intensity)
- ADAMTSL3: (group enriched, 330903.6 Intensity)
- ADAMTSL4: (group enriched, 2968923.6 Intensity)
- ADCY5 (adenylate cyclase 5): (tissue enhanced, 7143101.4 Intensity)
- ADH7: (group enriched, 1585898.9 Intensity)
- AEBP1: (tissue enhanced, 446684463.9 Intensity)
- AMBP: (tissue enhanced, 243720262.4 Intensity)
- ANG: (tissue enriched, 36948837.1 Intensity)
- ANGPTL2: (tissue enhanced, 4073935.0 Intensity)
- ANGPTL4: (tissue enhanced, 671094.0 Intensity)
- ANO1: (tissue enhanced, 7266999.7 Intensity)
- ANOS1: (group enriched, 1022435.1 Intensity)
- ANTXR1: (tissue enriched, 6361847.6 Intensity)
- AOC3: (tissue enhanced, 1150330047.7 Intensity)
- APCS (amyloid P component, serum): (group enriched, 1593484987.5 Intensity)
- ARHGEF25: (group enriched, 1411530.9 Intensity)
- ART4: (group enriched, 2413569.1 Intensity)
- ATP11B: (tissue enriched, 9122741.8 Intensity)
- AUTS2 (activator of transcription and developmental regulator AUTS2): (group enriched, 316330.1 Intensity)
- BCHE: (tissue enhanced, 5527148.5 Intensity)
- BGN: (tissue enriched, 4126007848.2 Intensity)
- BLOC1S1: (tissue enhanced, 14887725.0 Intensity)
- BMP1 (bone morphogenetic protein 1): (tissue enriched, 5984.7 Intensity)
- BNIP2: (tissue enhanced, 6916560.3 Intensity)
- BOD1L1: (tissue enriched, 18807008.9 Intensity)
- BPIFB1: (tissue enhanced, 67017268.3 Intensity)
- BTN3A1: (tissue enhanced, 4942978.1 Intensity)
- C12orf75: (group enriched, 6592615.6 Intensity)
- C17orf58: (group enriched, 1630420.9 Intensity)
- C1orf35: (group enriched, 1668701.3 Intensity)
- C1QC: (tissue enriched, 358911553.6 Intensity)
- C1QTNF1: (group enriched, 38118.6 Intensity)
- C1QTNF2: (group enriched, 42043.9 Intensity)
- C1QTNF5: (group enriched, 852863.4 Intensity)
- C1QTNF7: (tissue enhanced, 3149664.6 Intensity)
- C1S: (tissue enhanced, 97523829.3 Intensity)
- C3orf85: (tissue enriched, 1489664.9 Intensity)
- C4orf17: (tissue enhanced, 34872775.1 Intensity)
- C5 (complement C5): (tissue enhanced, 326660042.6 Intensity)
- C8A: (tissue enhanced, 71438682.8 Intensity)
- C8B: (tissue enhanced, 177837119.4 Intensity)
- C8G (complement C8 gamma chain): (tissue enhanced, 30270910.8 Intensity)
- C9: (tissue enriched, 542624984.9 Intensity)
- CADPS2: (tissue enhanced, 8178698.6 Intensity)
- CARD9: (group enriched, 3843471.4 Intensity)
- CCDC8: (tissue enriched, 8810385.5 Intensity)
- CCDC80: (group enriched, 2050155.2 Intensity)
- CCL18: (group enriched, 491064.8 Intensity)
- CCN2: (group enriched, 1636350.2 Intensity)
- CCN3: (tissue enriched, 6706620.7 Intensity)
- CCN5: (group enriched, 20545033.0 Intensity)
- CD151 (CD151 molecule (Raph blood group)): (group enriched, 7121290.2 Intensity)
- CDH13: (group enriched, 815588112.1 Intensity)
- CDK2 (cyclin dependent kinase 2): (group enriched, 4358667.5 Intensity)
- CERT1: (tissue enhanced, 11344659.5 Intensity)
- CFD: (group enriched, 119050291.5 Intensity)
- CFH: (tissue enhanced, 239181087.9 Intensity)
- CFHR5 (complement factor H related 5): (group enriched, 1501869.5 Intensity)
- CHI3L2: (tissue enriched, 3548209.9 Intensity)
- CHRD: (group enriched, 48370.9 Intensity)
- CHST14: (group enriched, 10040141.0 Intensity)
- CHST6: (group enriched, 114523.7 Intensity)
- CIAO1: (tissue enhanced, 4328442.1 Intensity)
- CILP: (tissue enhanced, 16680199.6 Intensity)
- CILP2: (group enriched, 60777006.5 Intensity)
- CLCA4: (group enriched, 1884446.1 Intensity)
- CLEC11A: (group enriched, 26214839.7 Intensity)
- CLEC3B: (group enriched, 110588937.6 Intensity)
- CLMP: (group enriched, 658494.5 Intensity)
- CLU: (tissue enhanced, 1123558748.7 Intensity)
- CNN1 (calponin 1): (tissue enhanced, 1438769483.2 Intensity)
- CNN3: (tissue enhanced, 91294501.7 Intensity)
- COL10A1: (tissue enriched, 741870.6 Intensity)
- COL11A2: (tissue enriched, 737255.6 Intensity)
- COL14A1: (tissue enhanced, 2372555343.1 Intensity)
- COL15A1: (tissue enhanced, 350299536.5 Intensity)
- COL16A1: (tissue enhanced, 23755395.6 Intensity)
- COL18A1: (tissue enriched, 1132362763.3 Intensity)
- COL1A1: (group enriched, 14843316702.7 Intensity)
- COL21A1: (tissue enriched, 53240790.0 Intensity)
- COL27A1: (tissue enriched, 52152.3 Intensity)
- COL4A1: (tissue enriched, 308327365.9 Intensity)
- COL4A2: (tissue enriched, 1142458224.3 Intensity)
- COL4A3: (group enriched, 6415917.4 Intensity)
- COL4A4: (group enriched, 6524167.6 Intensity)
- COL5A3: (tissue enhanced, 23521309.9 Intensity)
- COL7A1: (group enriched, 2162760.7 Intensity)
- COL8A1: (tissue enriched, 87791286.7 Intensity)
- COL8A2: (tissue enriched, 38411792.4 Intensity)
- COMP: (tissue enriched, 152172542.8 Intensity)
- CPB2: (group enriched, 35183560.3 Intensity)
- CPXM2: (tissue enriched, 112877655.0 Intensity)
- CREBRF: (group enriched, 4328060.4 Intensity)
- CRIP1: (tissue enriched, 229895645.9 Intensity)
- CRIP2: (tissue enhanced, 216515032.0 Intensity)
- CRISP3: (group enriched, 13191842.5 Intensity)
- CRLF3: (group enriched, 18909050.5 Intensity)
- CRNN: (tissue enhanced, 2034696.8 Intensity)
- CRTAP: (group enriched, 32316348.1 Intensity)
- CSPG4: (group enriched, 468315224.9 Intensity)
- CSRP2: (group enriched, 37770306.7 Intensity)
- CSRP3: (group enriched, 92546349.1 Intensity)
- CTHRC1: (group enriched, 13308708.6 Intensity)
- CTSO: (tissue enhanced, 1046720.6 Intensity)
- CXCL12: (group enriched, 2017404.3 Intensity)
- CXCL17: (tissue enhanced, 1760987.9 Intensity)
- CXorf38 (chromosome X open reading frame 38): (group enriched, 7420771.3 Intensity)
- CYTL1: (tissue enriched, 1776316.4 Intensity)
- DAPK3: (group enriched, 5078833.4 Intensity)
- DDX19A: (tissue enriched, 64263259.6 Intensity)
- DIPK2A: (tissue enhanced, 863564.2 Intensity)
- DIXDC1: (group enriched, 543898.1 Intensity)
- DPY19L4: (group enriched, 20160.4 Intensity)
- DROSHA: (group enriched, 252419.9 Intensity)
- DSC3: (group enriched, 143434246.5 Intensity)
- DSG3: (group enriched, 15692287.6 Intensity)
- DTNBP1: (tissue enhanced, 6209222.7 Intensity)
- EBAG9: (tissue enhanced, 3078792.4 Intensity)
- ECM2: (group enriched, 1624165.2 Intensity)
- EEF1E1: (tissue enhanced, 38935175.9 Intensity)
- EFCAB5: (group enriched, 62241.8 Intensity)
- EFEMP1: (tissue enriched, 453270233.7 Intensity)
- EGLN3: (tissue enriched, 8719735.6 Intensity)
- EID1: (tissue enriched, 118149.8 Intensity)
- ELN: (tissue enriched, 183129359.6 Intensity)
- EMC3: (group enriched, 5857655.4 Intensity)
- EMP3 (epithelial membrane protein 3 (MAM blood group)): (tissue enhanced, 2427718.5 Intensity)
- EPM2AIP1: (group enriched, 37018141.6 Intensity)
- EVA1B (eva-1 homolog B): (group enriched, 79286.6 Intensity)
- EXT1: (tissue enriched, 4362452.1 Intensity)
- F9: (group enriched, 79059602.6 Intensity)
- FAABTP: (group enriched, 4162953.7 Intensity)
- FAM180A: (tissue enriched, 1615013.1 Intensity)
- FAM217B (family with sequence similarity 217 member B): (group enriched, 43351.7 Intensity)
- FAP: (group enriched, 187180.7 Intensity)
- FAT4: (tissue enhanced, 1418678.9 Intensity)
- FBLIM1: (tissue enriched, 187565021.7 Intensity)
- FBLN1: (tissue enhanced, 445305280.4 Intensity)
- FBLN2: (group enriched, 100806483.2 Intensity)
- FBLN5: (tissue enriched, 1151743887.6 Intensity)
- FCER1G: (tissue enhanced, 17537163.6 Intensity)
- FCRL5: (group enriched, 897283.6 Intensity)
- FGF1: (group enriched, 3887727.1 Intensity)
- FGF8: (tissue enriched, 918465.2 Intensity)
- FGL2: (tissue enhanced, 26370955.1 Intensity)
- FILIP1L: (tissue enhanced, 9459032.7 Intensity)
- FMOD: (tissue enriched, 3787461369.0 Intensity)
- FN1: (tissue enriched, 5325363728.5 Intensity)
- FRZB: (tissue enriched, 52991300.5 Intensity)
- GAL3ST4: (tissue enriched, 1869624.8 Intensity)
- GASK1B: (tissue enhanced, 187813.3 Intensity)
- GDF10: (group enriched, 3750321.5 Intensity)
- GDF6: (tissue enriched, 576050.6 Intensity)
- GEM: (tissue enhanced, 111123.2 Intensity)
- GOLGA5: (tissue enriched, 50067561.8 Intensity)
- GRN: (tissue enhanced, 8280388.3 Intensity)
- GRXCR1: (tissue enriched, 82651.8 Intensity)
- GXYLT2: (tissue enhanced, 15589.0 Intensity)
- HABP2: (group enriched, 9700849.1 Intensity)
- HAPLN1: (tissue enriched, 663065090.4 Intensity)
- HAPLN3: (group enriched, 87132438.6 Intensity)
- HGFAC: (tissue enhanced, 1905794.6 Intensity)
- HIF1AN: (tissue enriched, 5365122.3 Intensity)
- HMCN1: (group enriched, 214184720.1 Intensity)
- HSPA1L: (tissue enriched, 14723379.4 Intensity)
- HSPG2: (tissue enhanced, 7111798325.0 Intensity)
- HTRA1: (tissue enriched, 176958189.7 Intensity)
- HTRA3 (HtrA serine peptidase 3): (group enriched, 164684.2 Intensity)
- HYDIN: (group enriched, 2349966.3 Intensity)
- IFIT2: (group enriched, 10816567.5 Intensity)
- IGFALS: (tissue enhanced, 90250827.8 Intensity)
- IGFBP2: (group enriched, 390886.4 Intensity)
- IGFBP5: (tissue enhanced, 7433422.4 Intensity)
- IGFBP6: (tissue enhanced, 9358360.9 Intensity)
- IGFBP7: (tissue enriched, 721172340.5 Intensity)
- IGHV3-73: (tissue enhanced, 1144126.4 Intensity)
- IGKV1-27: (tissue enhanced, 5960671.6 Intensity)
- IGKV1-8: (tissue enriched, 698974.8 Intensity)
- IGKV6D-21: (group enriched, 3345245.3 Intensity)
- IGLV3-10: (tissue enhanced, 39914197.4 Intensity)
- IGLV7-43: (tissue enhanced, 564553.3 Intensity)
- IL17D: (tissue enriched, 2429874.1 Intensity)
- IL34: (tissue enriched, 12410129.2 Intensity)
- IL6ST: (tissue enhanced, 4220775.3 Intensity)
- INHBA: (tissue enriched, 575754.1 Intensity)
- IRAG1: (tissue enhanced, 28149193.9 Intensity)
- ISLR: (group enriched, 9388772.8 Intensity)
- ITGA10: (tissue enriched, 1423599.3 Intensity)
- ITGA8: (tissue enriched, 134869174.7 Intensity)
- ITGAV: (tissue enhanced, 145026787.2 Intensity)
- ITGB5: (tissue enhanced, 34214144.8 Intensity)
- JAM3: (tissue enhanced, 14940319.8 Intensity)
- KANK1: (tissue enhanced, 1790195.0 Intensity)
- KCNK9: (tissue enriched, 641725.3 Intensity)
- KIAA1614: (group enriched, 3329409.7 Intensity)
- KIF7: (tissue enriched, 366116.5 Intensity)
- KLC2: (tissue enhanced, 6978041.2 Intensity)
- KLK11 (kallikrein related peptidase 11): (tissue enhanced, 8390194.1 Intensity)
- KLK13: (group enriched, 5260087.1 Intensity)
- KPNA2: (tissue enhanced, 2975022.7 Intensity)
- KRT84: (group enriched, 254628.9 Intensity)
- KSR1: (tissue enhanced, 11371928.6 Intensity)
- LAMA5: (tissue enhanced, 803165906.8 Intensity)
- LAMC3: (tissue enriched, 2559328.0 Intensity)
- LBP: (tissue enhanced, 12826933.2 Intensity)
- LCN15: (tissue enhanced, 1923940.3 Intensity)
- LECT2: (group enriched, 1210265.8 Intensity)
- LEFTY2: (tissue enriched, 34032546.5 Intensity)
- LHFPL2: (group enriched, 179251.7 Intensity)
- LIPN: (group enriched, 2501173.1 Intensity)
- LMCD1 (LIM and cysteine rich domains 1): (group enriched, 347948217.0 Intensity)
- LMOD1: (tissue enhanced, 208220975.4 Intensity)
- LOXL1 (lysyl oxidase like 1): (tissue enriched, 63106229.6 Intensity)
- LOXL2: (tissue enriched, 694179.1 Intensity)
- LOXL4: (tissue enriched, 27007.1 Intensity)
- LPP: (tissue enhanced, 447941886.6 Intensity)
- LRRC17: (group enriched, 5918092.3 Intensity)
- LRRN4: (tissue enhanced, 60191.7 Intensity)
- LTBP1: (tissue enriched, 211023424.5 Intensity)
- LTBP2: (group enriched, 95488312.3 Intensity)
- LTBP3: (group enriched, 14710.5 Intensity)
- LTBP4 (latent transforming growth factor beta binding protein 4): (group enriched, 151249049.2 Intensity)
- LY75: (group enriched, 4405503.7 Intensity)
- LY96: (group enriched, 156577.2 Intensity)
- LYPD3: (tissue enhanced, 6637292.5 Intensity)
- MAGEE2: (tissue enriched, 3022902.3 Intensity)
- MAMDC2: (tissue enhanced, 13832902.7 Intensity)
- MATN1: (tissue enriched, 7512773.7 Intensity)
- MEGF6: (tissue enriched, 21405866.0 Intensity)
- METRN: (tissue enriched, 28963.4 Intensity)
- METRNL: (group enriched, 2106771.5 Intensity)
- METTL25: (tissue enriched, 179156.9 Intensity)
- MFAP2: (tissue enhanced, 38529195.9 Intensity)
- MFAP4: (tissue enhanced, 376163077.7 Intensity)
- MFGE8: (tissue enriched, 758787038.3 Intensity)
- MGP: (group enriched, 139322522.6 Intensity)
- MIA: (group enriched, 507739.9 Intensity)
- MICAL2 (microtubule associated monooxygenase, calponin and LIM domain containing 2): (group enriched, 1807002.9 Intensity)
- MLKL (mixed lineage kinase domain like pseudokinase): (tissue enhanced, 4509652.7 Intensity)
- MMP23B: (tissue enhanced, 10204636.0 Intensity)
- MRPL23: (tissue enhanced, 8071872.9 Intensity)
- MRPS35: (tissue enhanced, 16540959.2 Intensity)
- MTHFS: (group enriched, 14993099.5 Intensity)
- MTMR11 (myotubularin related protein 11): (tissue enriched, 3311051.8 Intensity)
- MXRA5 (matrix remodeling associated 5): (group enriched, 156180.1 Intensity)
- MYH10: (tissue enriched, 2510281799.4 Intensity)
- MYO1D: (tissue enhanced, 147866480.1 Intensity)
- NACA2: (tissue enriched, 63898.1 Intensity)
- NAP1L5: (tissue enhanced, 19652962.8 Intensity)
- NDEL1: (tissue enhanced, 1920764.2 Intensity)
- NLRP4: (tissue enriched, 67710.2 Intensity)
- NMT2: (tissue enriched, 7893673.9 Intensity)
- NOD1: (group enriched, 2194139.8 Intensity)
- NPNT: (group enriched, 38649883.1 Intensity)
- NPY2R: (tissue enriched, 1360721.4 Intensity)
- NRK: (tissue enriched, 55378.0 Intensity)
- NTN1: (group enriched, 2376709.9 Intensity)
- OGN: (tissue enhanced, 5130000898.0 Intensity)
- OMD: (tissue enriched, 53807328.2 Intensity)
- OSCAR: (tissue enhanced, 859252.3 Intensity)
- PABPC3: (tissue enriched, 82480.2 Intensity)
- PADI4: (group enriched, 11352623.6 Intensity)
- PCDH1: (tissue enhanced, 57283084.4 Intensity)
- PCDHGC3: (group enriched, 16539244.8 Intensity)
- PCOLCE: (group enriched, 133429735.3 Intensity)
- PCOLCE2 (procollagen C-endopeptidase enhancer 2): (tissue enriched, 10262614.3 Intensity)
- PCSK5 (proprotein convertase subtilisin/kexin type 5): (tissue enriched, 30354.7 Intensity)
- PDGFD: (group enriched, 1185537.5 Intensity)
- PDHA2: (tissue enriched, 16712.0 Intensity)
- PDLIM7: (tissue enhanced, 486516422.8 Intensity)
- PIK3CA (phosphatidylinositol-4,5-bisphosphate 3-kinase catalytic subunit alpha): (tissue enhanced, 701267.1 Intensity)
- PKD1: (tissue enriched, 34687.5 Intensity)
- PKD1L1: (tissue enriched, 205303.4 Intensity)
- PLA2G2A (phospholipase A2 group IIA): (group enriched, 4728696.6 Intensity)
- PLEKHF1: (group enriched, 3541664.4 Intensity)
- PLP2: (tissue enhanced, 107498829.9 Intensity)
- PLS3: (tissue enhanced, 521023247.3 Intensity)
- PLXNA2: (group enriched, 11641541.2 Intensity)
- PLXNB1: (group enriched, 2836315.1 Intensity)
- PODN: (group enriched, 9498167.1 Intensity)
- PODNL1: (tissue enriched, 200933.1 Intensity)
- PPM1N: (tissue enriched, 2240971.7 Intensity)
- PRELP: (group enriched, 5975728324.0 Intensity)
- PRKD1: (group enriched, 1205023.6 Intensity)
- PRKG1: (tissue enhanced, 28479953.4 Intensity)
- PRRT3: (group enriched, 6981484.7 Intensity)
- PTGIS: (tissue enhanced, 53086968.1 Intensity)
- PTPN18: (tissue enriched, 41072322.5 Intensity)
- QPCT: (group enriched, 3570784.0 Intensity)
- RAB23: (tissue enhanced, 31912925.0 Intensity)
- RARRES2: (tissue enhanced, 8687074.3 Intensity)
- RBSN: (group enriched, 14692132.8 Intensity)
- RCBTB2: (tissue enriched, 3648506.8 Intensity)
- RET: (tissue enriched, 449739.4 Intensity)
- RFLNB: (group enriched, 3423127.8 Intensity)
- RGS3: (group enriched, 2801415.3 Intensity)
- RIPK1: (tissue enhanced, 7543046.0 Intensity)
- RNASE4: (tissue enhanced, 3470525.6 Intensity)
- RNASE7: (group enriched, 12900981.0 Intensity)
- RNF149: (group enriched, 884167.1 Intensity)
- RNF17: (group enriched, 12551374.3 Intensity)
- RPS6KB2: (tissue enriched, 363907.9 Intensity)
- RTF2: (group enriched, 604219.2 Intensity)
- SCAND1: (group enriched, 229624.5 Intensity)
- SCARA3: (tissue enhanced, 1057521.7 Intensity)
- SCARF2: (group enriched, 214076.1 Intensity)
- SCUBE1: (group enriched, 926989.6 Intensity)
- SCUBE3: (tissue enriched, 567216.6 Intensity)
- SDR9C7 (short chain dehydrogenase/reductase family 9C member 7): (group enriched, 3720874.9 Intensity)
- SEMA3C: (group enriched, 688127.7 Intensity)
- SEMA3F: (group enriched, 16682.9 Intensity)
- SERINC1: (group enriched, 5457824.3 Intensity)
- SERPINA5 (serpin family A member 5): (group enriched, 17538645.5 Intensity)
- SERPINB10: (group enriched, 30496050.3 Intensity)
- SERPINE1: (group enriched, 1255050.6 Intensity)
- SERPINF1: (group enriched, 522901043.5 Intensity)
- SESTD1: (tissue enhanced, 20011564.2 Intensity)
- SFRP1: (tissue enriched, 25356644.1 Intensity)
- SGCD: (group enriched, 41979355.3 Intensity)
- SGCE: (tissue enhanced, 12581867.4 Intensity)
- SLC1A4: (group enriched, 17962640.0 Intensity)
- SLC20A2: (group enriched, 14296820.7 Intensity)
- SLC29A1: (group enriched, 4432004.1 Intensity)
- SLC2A10: (group enriched, 82359.5 Intensity)
- SMAD4: (tissue enhanced, 63497905.5 Intensity)
- SMOC1: (group enriched, 1041114.5 Intensity)
- SMOC2: (group enriched, 7493313.4 Intensity)
- SMPDL3A (sphingomyelin phosphodiesterase acid like 3A): (tissue enriched, 10974254.4 Intensity)
- SNTG2: (tissue enriched, 421855.2 Intensity)
- SNX13: (group enriched, 11585105.1 Intensity)
- SNX18: (tissue enhanced, 77208203.4 Intensity)
- SNX21: (tissue enriched, 8421803.1 Intensity)
- SOD3: (tissue enhanced, 1216014590.2 Intensity)
- SOS1: (tissue enriched, 106682830.6 Intensity)
- SOWAHC: (tissue enriched, 7603359.0 Intensity)
- SPECC1 (sperm antigen with calponin homology and coiled-coil domains 1): (group enriched, 4690572.8 Intensity)
- SPON1: (tissue enhanced, 49773518.4 Intensity)
- SPP2: (tissue enriched, 11100115.3 Intensity)
- SRPX: (group enriched, 14276780.5 Intensity)
- SRPX2: (group enriched, 1759995.0 Intensity)
- SRSF4: (tissue enhanced, 30177600.1 Intensity)
- SSPN (sarcospan): (group enriched, 1424159.4 Intensity)
- ST6GALNAC5: (tissue enriched, 8575.0 Intensity)
- STON1: (tissue enriched, 6195027.5 Intensity)
- SUSD5 (sushi domain containing 5): (tissue enhanced, 7325834.7 Intensity)
- SYNPO: (group enriched, 51924107.6 Intensity)
- TAGLN2: (tissue enhanced, 2285016182.5 Intensity)
- TEX10: (group enriched, 10829938.3 Intensity)
- TFB1M: (tissue enhanced, 486491.8 Intensity)
- TGFB1I1: (tissue enhanced, 41154471.4 Intensity)
- TGFB2: (tissue enriched, 729042.0 Intensity)
- THBS2: (group enriched, 14569034.4 Intensity)
- THSD4: (group enriched, 31358126.7 Intensity)
- TIMP1 (TIMP metallopeptidase inhibitor 1): (tissue enhanced, 10335043.2 Intensity)
- TIMP2: (tissue enriched, 16352136.9 Intensity)
- TIMP3: (group enriched, 6173280.8 Intensity)
- TINAGL1: (tissue enhanced, 1000790351.5 Intensity)
- TMEM179B: (group enriched, 1389285.6 Intensity)
- TMEM192: (group enriched, 34213022.9 Intensity)
- TMEM47 (transmembrane protein 47): (group enriched, 68510.5 Intensity)
- TMPPE: (group enriched, 583243.2 Intensity)
- TNFSF12: (tissue enriched, 416065.5 Intensity)
- TNFSF13: (group enriched, 104262542.9 Intensity)
- TRBV10-2: (tissue enriched, 646282.2 Intensity)
- TRPV2: (tissue enhanced, 6206381.5 Intensity)
- TTC28: (group enriched, 1979704.8 Intensity)
- TTC36: (group enriched, 7994444.2 Intensity)
- TTC9C: (tissue enhanced, 11209203.5 Intensity)
- UBFD1: (tissue enhanced, 31211433.7 Intensity)
- UGT2B10: (group enriched, 12446006.9 Intensity)
- UMAD1: (group enriched, 3648058.0 Intensity)
- UPK3B: (tissue enriched, 404728.7 Intensity)
- USP10 (ubiquitin specific peptidase 10): (tissue enhanced, 25563636.0 Intensity)
- USP26: (group enriched, 27814.6 Intensity)
- UVRAG: (tissue enhanced, 40968469.9 Intensity)
- VCAN: (tissue enriched, 8339934629.9 Intensity)
- VEGFB: (group enriched, 933689.6 Intensity)
- VNN2: (group enriched, 824910.3 Intensity)
- WDR13: (tissue enhanced, 49899330.0 Intensity)
- WSCD1: (tissue enhanced, 2436209.7 Intensity)
- ZNF251: (tissue enriched, 1599380.4 Intensity)
- ZNF423: (tissue enriched, 591585.3 Intensity)
- ZNF44: (tissue enriched, 501194.8 Intensity)
